GO term: nucleotidyltransferase activity
Species: Drosophila melanogaster
Database: Gene Ontology annotations
Description: Catalysis of the transfer of a nucleotidyl group from one compound (donor) to another (acceptor).
Identifier: GO:0016779
Parent terms: is a transferase activity, transferring phosphorus-containing groups
Child terms with annotated genes: polyribonucleotide nucleotidyltransferase activity (1); deoxycytidyl transferase activity (1); DNA polymerase activity (10); L-threonylcarbamoyladenylate synthase activity (1); adenylyltransferase activity (16); cytidylyltransferase activity (7); guanylyltransferase activity (5); uridylyltransferase activity (5); RNA polymerase activity (20); cyclic GMP-AMP synthase activity (2)
Aspect: molecular function
Evidence codes: IBA biological aspect of ancestor; IEA electronic annotation; IKR key residues

Genes annotated directly (1):
- Uba4 (Ubiquitin-like activating enzyme 4): enables, IBA; IEA

Genes annotated directly: enables, IEA (7):
Ctu1 Rev1 CG2100 Nmnat Ctu2 CHKov1 hrg

Shown not to apply (2):
- mab-21 (mab-21): enables, IKR PMID:34261128
- CG4766 (uncharacterized protein): enables, IKR PMID:34261128

Further genes annotated to more specific terms (61):
Polr1B, Tcs1, cGlr2, CG3552, Polr1C, Polr2C, Flad2, PolG1, Ppat-Dpck, Gld2, Pcyt2, Fic, Trf4-1, Polr2H, Trf4-2, PolQ, Archease, mRNA-cap, Pect, MTPAP, Polr2I, Polr1D, Gmppb, Polr2J, Polr2L,
Polr2E, GlyRS, cin, Polr2A, Tailor, mkg-p, CG46385, Papss, PolZ1, cGlr1, Galt, UGP, PolE1, Cds, CG33331, Polr3A, Flad1, mmy, Polr3B, Polr2K, PolI, Polr1A, Polr2F, PolH, Csas,
PNPase, PolA1, Pcyt1, wisp, Polr3K, Prim1, PolD1, Polr1H, Polr2B, THG, PolrMT
